Increased Susceptibility To Induced Arthritis MP:0003724
Mus musculus, Enrichr library MGI Mammalian Phenotype Level 4 2024

Set type: genes associated with a phenotype
Resource: http://www.informatics.jax.org/

Genes (29):
- Ash1l (ASH1 like histone lysine methyltransferase)
- C1qtnf3 (C1q and tumor necrosis factor related protein 3)
- Cd200 (CD200 molecule)
- Cd274 (CD274 antigen)
- Cd44 (CD44 antigen)
- Cd59a (CD59a antigen)
- Cytl1 (cytokine-like 1)
- Dusp1 (dual specificity phosphatase 1)
- Edil3 (EGF-like repeats and discoidin I-like domains 3)
- Fcgr2b (Fc receptor, IgG, low affinity IIb)
- Ffar2 (free fatty acid receptor 2)
- Ifngr1 (interferon gamma receptor 1)
- Ighm (immunoglobulin heavy constant mu)
- Il1r1 (interleukin 1 receptor, type I)
- Il1r2 (interleukin 1 receptor, type II)
- Il27ra (interleukin 27 receptor, alpha)
- Il6st (interleukin 6 signal transducer)
- Lgals9 (lectin, galactose binding, soluble 9)
- Mir140 (microRNA 140)
- Pecam1 (platelet/endothelial cell adhesion molecule 1)
- Pglyrp1 (peptidoglycan recognition protein 1)
- Pparg (peroxisome proliferator activated receptor gamma)
- Selp (selectin, platelet)
- Socs3 (suppressor of cytokine signaling 3)
- Sod3 (superoxide dismutase 3, extracellular)
- Tlr4 (toll-like receptor 4)
- Tmem178 (transmembrane protein 178)
- Tnfsf10 (tumor necrosis factor (ligand) superfamily, member 10)
- Zap70 (zeta-chain (TCR) associated protein kinase)
